Organism: Homo sapiens
Source: Probes & Drugs

Targets (4):
- BRD2 (bromodomain containing 2): cellular pActivity 6.9
- BRD3 (bromodomain containing 3): cellular pActivity 6.7
- BRD4 (bromodomain containing 4): biochemical pActivity 7.27
- VHL (von Hippel-Lindau tumor suppressor): biochemical pActivity 7.27

Compound: PD172184
